NADPH pyrophosphatase activity
Homo sapiens, Gene Ontology annotations

Catalysis of the reaction: NADPH + H2O = NMNH + ADP.

Identifier: GO:0010943
Parent terms: is a dinucleotide phosphatase activity
Aspect: molecular function
Evidence codes: EXP inferred from experiment; IEA electronic annotation; ISS sequence or structural similarity

Genes annotated directly (2):
- NUDT12 (nudix hydrolase 12): enables, EXP PMID:12790796; IEA
- NUDT13 (nudix hydrolase 13): enables, ISS; IEA
